Compound: Abrocitinib
Species: Homo sapiens
Database: Probes & Drugs

Targets (6):
- JAK1 (Janus kinase 1): inhibitor; biochemical pActivity 7.54; cellular pActivity 6.75; drug target
- JAK2 (Janus kinase 2): inhibitor; biochemical pActivity 6.1; cellular pActivity 5.85
- JAK3 (Janus kinase 3): inhibitor; biochemical pActivity 6.22
- KDR (kinase insert domain receptor): cellular pActivity 5.92
- MAOA (monoamine oxidase A): biochemical pActivity 5.22
- TYK2 (tyrosine kinase 2): inhibitor; biochemical pActivity 6.08
